Organism: Homo sapiens
Source: miEAA, NPInter mature

microRNAs (8):
- hsa-miR-2115-3p
- hsa-miR-28-3p
- hsa-miR-3139
- hsa-miR-3160-3p
- hsa-miR-3180-3p
- hsa-miR-3192-5p
- hsa-miR-617
- hsa-miR-708-3p

microRNA set: QSOX1
